Organism: Dictyostelium discoideum
Source: Gene Ontology annotations
Aspect: cellular component
Evidence codes: IBA biological aspect of ancestor

Genes annotated directly (1):
- DDB_G0292960 (hypothetical protein): part of, IBA

GO term: eNoSc complex
A chromatin silencing complex that recruits histone-modifying enzymes and upregulates silencing of rDNA in response to glucose starvation.
Identifier: GO:0061773
Synonyms: energy dependent nucleolar silencing complex
Parent terms: is a chromatin silencing complex; part of nucleolus
